Gene set: Chiari malformation type 1
Species: Homo sapiens
Database: Enrichr library Rare Diseases AutoRIF ARCHS4 Predictions
Set type: genes associated with a disease
Resource: https://amp.pharm.mssm.edu/geneshot/

Genes (200):
A2M, ABL1, ACIN1, ACSL4, ACSM5, ACSS3, ADH6, ADIPOR2, AFDN, AFF4, AGT, AHSG, ALB, ALDH4A1, AMBP, ANG, ANGPTL3, AOX1, AP3D1, APOA5, APOB, APOC1, APOC4-APOC2, APOH, APP,
ARHGAP35, ARHGEF10L, ARHGEF11, ASGR2, ATN1, ATRN, ATXN2L, BAG6, BOK, C1R, C1S, C2, C2orf72, C3, C4A, C4B, C4BPA, C4B_2, C5, C8A, C8B, CDC42BPB, CERS2, CFB, CFI,
CHPF, CNOT12, COL18A1, CP, CPB2, CTNNA1, CTNND1, CYP2C9, DAB2IP, DAG1, DVL3, DYNC1H1, EIF4G1, EPB41L2, EPHX1, ERF, F11, F2, F7, FABP1, FADS2, FAM168B, FGA, FGB, FGFR4,
FGG, FGL1, FKBP10, FMNL2, FTCD, FUBP3, G6PC1, GANAB, GJB1, GLUD1, GNB1, GPR107, GPT2, GTF2IP4, GTF3C1, H6PD, HDLBP, HGFAC, HIRA, HNF4A, HP, HPD, HPN, HPR, HUWE1,
INHBC, ITIH1, ITIH2, ITIH3, ITIH4, KDM5C, KHSRP, KNG1, LAMB2, LAMC1, LAMP1, LRP1, LRP5, LSS, MAP4, MAP4K4, MAT1A, MBL2, MEGF8, MGAT4B, MINK1, MLEC, MMP15, MOGS, MST1,
MST1P2, MTSS2, NDST1, NECTIN2, NFE2L1, NID1, NOMO1, NOMO2, NOP9, NR1H4, NR1I2, NUCB1, ORM1, ORM2, P4HB, PAH, PC, PCK2, PCYT2, PDIA4, PLCG1, PLG, PLXNB1, PLXNB2, POR,
PROC, PRODH2, PRRC2A, PRRC2B, PTMS, PTPRK, PXDC1, RAD23B, RRBP1, RTKN, SDF4, SEC16B, SEC61A1, SELENOP, SEMA4G, SERPINA1, SERPINA11, SERPINA4, SERPINA5, SERPINA7, SERPINC1, SERPIND1, SERPINF2, SH3BP4, SLC12A4,
SLC22A23, SLC2A2, SLC38A3, SLC39A14, SLC39A7, SMG5, SNX33, SPTAN1, SPTBN1, SREBF2, SUPT6H, TAOK2, TF, TJP2, TM9SF3, TM9SF4, TMEM63B, TTYH3, UBR4, UGT2B10, UPF1, VAV2, VTN, ZC3H7B, ZCCHC14
